microRNA set: Lcor
Species: Mus musculus
Database: miEAA, NPInter mature

microRNAs (5):
- mmu-miR-203-3p
- mmu-miR-381-3p
- mmu-miR-425-3p
- mmu-miR-489-3p
- mmu-miR-539-3p
